microRNA set: Highly expressed in Nasal polyp epithelial cell
Species: Mus musculus
Database: miEAA, Cellular miRNAome Highly expressed mature

microRNAs (11):
mmu-let-7c-5p mmu-let-7f-5p mmu-miR-181a-5p mmu-miR-182-5p mmu-miR-205-5p mmu-miR-21a-5p mmu-miR-22-3p mmu-miR-26a-5p mmu-miR-27a-3p mmu-miR-30a-5p mmu-miR-92b-3p
